Set: Doxorubicin induced cardiomyopathy
Species: Homo sapiens
Database: Enrichr library Rare Diseases GeneRIF ARCHS4 Predictions
Set type: genes associated with a disease
Resource: https://www.ncbi.nlm.nih.gov/gene/about-generif

Genes (200):
LILRB4, CD163, LILRB3, OSCAR, TCIRG1, PPIF, PI4K2A, TOM1, IFNGR2, MAP7D1, CLEC5A, C1QC, TMEM51, ITGAM, CD14, CTSL, CEBPB, ARHGAP31, FCER1G, TNIP1, SDF4, PIK3AP1, ACSL1, ISY1-RAB43, IER3,
IGF2R, MGAT1, SIGLEC1, PIK3R5, PLAUR, HCK, TNFAIP2, AP5B1, STX11, RAB5C, SLC49A3, GRINA, ATP13A3, GRN, NPL, NUCB1, OGFR, SLAMF8, GNAI2, FCGRT, CCR5, EHD4, SPI1, AMPD3, ARHGEF2,
TREM2, TICAM1, CSF1R, BCL3, TMBIM1, RAB7B, CAPG, CYBB, SIGLEC9, ELF4, CYFIP1, MAN2B1, TBC1D2, LACTB, ITGAX, C5AR1, ZDHHC5, EMILIN2, SRC, PRKCD, SPHK1, IL1RN, LGMN, SLC2A6, ZC3H12A,
CTSS, ACP2, TMEM127, FTL, STAB1, NPC2, SERPINB8, NINJ1, TRIM25, PKD2L1, CCRL2, CYP1B1, CXCL3, EHD1, LITAF, SLC16A3, RAB20, ANXA11, LACC1, ASAH1, FPR3, PLXND1, RAB35, TSPAN4, LAPTM5,
PNPLA6, APOBR, MMP14, ADAP2, TLR8, STK40, PLEKHM2, ABCD1, SRXN1, NR1H3, CXCL16, DENND5A, RHOQ, GNS, MAPKAPK2, EHBP1L1, MSC, SIRPA, MAFG, LAMP1, NCF2, CTSB, SLC43A2, LHFPL2, FOLR2,
CTSD, FTH1, CMKLR1, ARHGEF11, RNF19B, VASP, CCL2, MAPKAPK3, KCNK13, TRIP10, PSAP, HK3, GM2A, EFHD2, CHMP4B, GAA, CD274, HMOX1, FUCA1, MMP19, PILRA, SLC15A3, ACP5, CHST11, RASSF4,
TYMP, ZNF710, PLEKHO1, IFI30, RELB, LY96, CD4, TYROBP, C1QA, SLC43A3, SQOR, ARAP1, TNFRSF1B, CREG1, FAM20C, C3AR1, FLVCR2, IRAK2, RNASE1, MS4A4A, PPP1R18, NFKBIE, NFKB2, CH507-9B2.1, RAPGEF1,
CD86, HEXB, MAP2K3, MMP9, ENG, PLA2G7, VSIG4, CD68, TLN1, UNC93B1, MYO9B, SBNO2, PTPN1, PLEKHO2, CCR1, ELL, IL10RA, METRNL, PFKFB3, CTSZ, LILRB5, ICAM1, CYP27A1, LILRB2, GPR84
